Gene list: PMC10363146-41598 2023 38681 MOESM1 ESM.pdf-461-MYLK MYLK
Species: Homo sapiens
Database: Enrichr library Rummagene kinases
Study: PMC10363146
Set type: gene sets mined from supplementary tables of open-access papers
Resource: https://rummagene.com/

Genes (25):
- SLC2A3 (solute carrier family 2 member 3)
- TINF2 (TERF1 interacting nuclear factor 2)
- EDIL3 (EGF like and discoidin domains 3)
- NUP98 (nucleoporin 98 and 96 precursor)
- ABCB6 (ATP binding cassette subfamily B member 6 (LAN blood group))
- F2R (coagulation factor II thrombin receptor)
- ARL5B (ARF like GTPase 5B)
- HBD (hemoglobin subunit delta)
- ACKR5 (atypical chemokine receptor 5)
- SEL1L (SEL1L adaptor subunit of SYVN1 ubiquitin ligase)
- KIF18A (kinesin family member 18A)
- RNASE4 (ribonuclease A family member 4)
- SLC2A14 (solute carrier family 2 member 14)
- METAP2 (methionyl aminopeptidase 2)
- MTHFR (methylenetetrahydrofolate reductase)
- PLAC8 (placenta associated 8)
- SRSF12 (serine and arginine rich splicing factor 12)
- ALG9 (ALG9 alpha-1,2-mannosyltransferase)
- MMP14 (matrix metallopeptidase 14)
- IL36R (interleukin 36 receptor)
- EIF2S1 (eukaryotic translation initiation factor 2 subunit alpha)
- ATF3 (activating transcription factor 3)
- KCMF1 (potassium channel modulatory factor 1)
- HBB (hemoglobin subunit beta)
- PIM1 (Pim-1 proto-oncogene, serine/threonine kinase)
